Organism: Arabidopsis thaliana
Source: Gene Ontology annotations
Aspect: biological process
Evidence codes: IBA biological aspect of ancestor; IDA direct assay; IEP expression pattern; IGI genetic interaction; IMP mutant phenotype; ISS sequence or structural similarity

Genes annotated directly (9):
- AT1G12080 (Vacuolar calcium-binding protein-like protein): acts upstream of positive effect, IEP PMID:17145720
- AT1G62480 (Vacuolar calcium-binding protein-like protein): acts upstream of positive effect, IEP PMID:17145720
- AT1G62660 (Glycosyl hydrolases family 32 protein): involved in, IEP PMID:15056893; IBA
- AT3G56390 (WRKY transcription factor-like protein): acts upstream of or within, IMP PMID:29335898
- AT3G59370 (Vacuolar calcium-binding protein-like protein): acts upstream of positive effect, IEP PMID:17145720
- ATBETAFRUCT4 (Glycosyl hydrolases family 32 protein): involved in, IEP PMID:15056893; IBA
- PFD5 (prefoldin 5): involved in, IDA PMID:23583555
- PFD6 (prefoldin 6): involved in, IDA PMID:23583555
- UBP14 (ubiquitin-specific protease 14): acts upstream of or within, IGI with GA1 PMID:25711708

Genes annotated directly: involved in, ISS (4):
PDF2, AIP3, PFD1, PFD3

Further genes annotated to more specific terms (49):
AT1G68360, AT2G03500, AT2G16750, AT2G26130, AT3G03940, AT4G35030, AT5G04010, AT5G06550, AT5G18190, AT5G63080, ATARCA, CGA1, GA1, GA2, GA20OX1, GA3OX1, GAI, GASA4, GASA6, GID1A, GID1B, GID1C, GNC, GP ALPHA 1, HY5,
LFY, MYB0, MYB101, MYB21, MYB24, MYB33, MYB57, MYB65, NF-YC3, NF-YC4, NF-YC9, PIF3, PIL5, RGA1, RGL1, RGL2, RGL3, SHI, SLY1, SLY2, SPY, TOPP4, ZFP5, ZFP6

GO term: cellular response to gibberellin stimulus
Any process that results in a change in state or activity of a cell (in terms of movement, secretion, enzyme production, gene expression, etc.) as a result of a gibberellin stimulus.
Identifier: GO:0071370
Parent terms: is a response to gibberellin; is a cellular response to hormone stimulus; is a cellular response to lipid; is a cellular response to oxygen-containing compound
Child terms with annotated genes: gibberellin mediated signaling pathway (49)
